# cyclin-dependent protein serine/threonine kinase regulator activity

Organism: Nakaseomyces glabratus CBS 138
Source: Gene Ontology annotations
Aspect: molecular function
Evidence codes: IEA electronic annotation

Modulates the activity of a cyclin-dependent protein serine/threonine kinase, enzymes of the protein kinase family that are regulated through association with cyclins and other proteins.

Genes annotated directly (2):
- CAGL0C00495g: enables, IEA
- CAGL0D02992g: enables, IEA

Further genes annotated to more specific terms (3):
- CAGL0D04620g
- CAGL0K05115g
- CAGL0K06369g

Identifier: GO:0016538
Parent terms: is a cyclin-dependent protein kinase regulator activity
Child terms with annotated genes: cyclin-dependent protein serine/threonine kinase activator activity (5)
